microRNA set: GO0048513 organ development
Species: Mus musculus
Database: miEAA, miRWalk GO mature

microRNAs (14):
mmu-miR-324-3p mmu-miR-139-5p mmu-miR-181a-5p mmu-miR-758-3p mmu-miR-9-5p mmu-miR-141-3p mmu-miR-34b-5p mmu-miR-429-3p mmu-miR-486a-5p mmu-miR-219a-5p mmu-miR-200b-3p mmu-miR-200c-3p mmu-miR-200a-3p mmu-miR-7b-5p
